DG(24:0/0:0/18:1n7)
Homo sapiens, Harmonizome dataset HMDB Metabolites of Enzymes

Link: http://www.hmdb.ca/metabolites/HMDB56114
Set type: metabolite
Association: protein-metabolite associations by manual literature curation
Measurement: association by literature curation

Genes (108):
- AGK (acylglycerol kinase)
- AKAP13 (A-kinase anchoring protein 13)
- ARAF (A-Raf proto-oncogene, serine/threonine kinase)
- ARHGAP29 (Rho GTPase activating protein 29)
- ARHGAP45 (Rho GTPase activating protein 45)
- ARHGEF2 (Rho/Rac guanine nucleotide exchange factor 2)
- ARHGEF28 (Rho guanine nucleotide exchange factor 28)
- AWAT1 (acyl-CoA wax alcohol acyltransferase 1)
- AWAT2 (acyl-CoA wax alcohol acyltransferase 2)
- BRAF (B-Raf proto-oncogene, serine/threonine kinase)
- CDC42BPA (CDC42 binding protein kinase alpha)
- CDC42BPB (CDC42 binding protein kinase beta)
- CDC42BPG (CDC42 binding protein kinase gamma)
- CDIPT (CDP-diacylglycerol--inositol 3-phosphatidyltransferase)
- CDS1 (CDP-diacylglycerol synthase 1)
- CDS2 (CDP-diacylglycerol synthase 2)
- CEL (carboxyl ester lipase)
- CHPT1 (choline phosphotransferase 1)
- CIT (citron rho-interacting serine/threonine kinase)
- DAGLA (diacylglycerol lipase alpha)
- DAGLB (diacylglycerol lipase beta)
- DEF8 (differentially expressed in FDCP 8 homolog)
- DGAT1 (diacylglycerol O-acyltransferase 1)
- DGAT2 (diacylglycerol O-acyltransferase 2)
- DGAT2L6 (diacylglycerol O-acyltransferase 2 like 6)
- DGKA (diacylglycerol kinase alpha)
- DGKB (diacylglycerol kinase beta)
- DGKD (diacylglycerol kinase delta)
- DGKE (diacylglycerol kinase epsilon)
- DGKG (diacylglycerol kinase gamma)
- DGKH (diacylglycerol kinase eta)
- DGKI (diacylglycerol kinase iota)
- DGKK (diacylglycerol kinase kappa)
- DGKQ (diacylglycerol kinase theta)
- GAL3ST1 (galactose-3-O-sulfotransferase 1)
- GMIP (GEM interacting protein)
- KSR1 (kinase suppressor of ras 1)
- KSR2 (kinase suppressor of ras 2)
- LIPC (lipase C, hepatic type)
- LIPE (lipase E, hormone sensitive type)
- LIPF (lipase F, gastric type)
- LIPG (lipase G, endothelial type)
- LPL (lipoprotein lipase)
- MOGAT1 (monoacylglycerol O-acyltransferase 1)
- MOGAT2 (monoacylglycerol O-acyltransferase 2)
- MOGAT3 (monoacylglycerol O-acyltransferase 3)
- MYO9B (myosin IXB)
- PCYT1A (phosphate cytidylyltransferase 1A, choline)
- PGS1 (phosphatidylglycerophosphate synthase 1)
- PITPNM1 (phosphatidylinositol transfer protein membrane associated 1)
- PLCB1 (phospholipase C beta 1)
- PLCB2 (phospholipase C beta 2)
- PLCB3 (phospholipase C beta 3)
- PLCB4 (phospholipase C beta 4)
- PLCD1 (phospholipase C delta 1)
- PLCD3 (phospholipase C delta 3)
- PLCD4 (phospholipase C delta 4)
- PLCE1 (phospholipase C epsilon 1)
- PLCG1 (phospholipase C gamma 1)
- PLCG2 (phospholipase C gamma 2)
- PLCH1 (phospholipase C eta 1)
- PLCH2 (phospholipase C eta 2)
- PLCZ1 (phospholipase C zeta 1)
- PLEKHM1 (pleckstrin homology and RUN domain containing M1)
- PLEKHM3 (pleckstrin homology domain containing M3)
- PLPP1 (phospholipid phosphatase 1)
- PLPP2 (phospholipid phosphatase 2)
- PLPP3 (phospholipid phosphatase 3)
- PNLIP (pancreatic lipase)
- PNLIPRP1 (pancreatic lipase related protein 1)
- PNLIPRP2 (pancreatic lipase related protein 2 (gene/pseudogene))
- PNLIPRP3 (pancreatic lipase related protein 3)
- PNPLA2 (patatin like domain 2, triacylglycerol lipase)
- PNPLA3 (patatin like domain 3, 1-acylglycerol-3-phosphate O-acyltransferase)
- PNPLA4 (patatin like domain 4, phospholipase and triacylglycerol lipase)
- PRKCA (protein kinase C alpha)
- PRKCB (protein kinase C beta)
- PRKCD (protein kinase C delta)
- PRKCE (protein kinase C epsilon)
- PRKCG (protein kinase C gamma)
- PRKCH (protein kinase C eta)
- PRKCI (protein kinase C iota)
- PRKCQ (protein kinase C theta)
- PRKCZ (protein kinase C zeta)
- PRKD1 (protein kinase D1)
- PRKD2 (protein kinase D2)
- PRKD3 (protein kinase D3)
- RAF1 (Raf-1 proto-oncogene, serine/threonine kinase)
- RAPGEF2 (Rap guanine nucleotide exchange factor 2)
- RASGRP1 (RAS guanyl releasing protein 1)
- RASGRP2 (RAS guanyl releasing protein 2)
- RASGRP4 (RAS guanyl releasing protein 4)
- RASSF1 (Ras association domain family member 1)
- ROCK1 (Rho associated coiled-coil containing protein kinase 1)
- ROCK2 (Rho associated coiled-coil containing protein kinase 2)
- SGMS1 (sphingomyelin synthase 1)
- SGMS2 (sphingomyelin synthase 2)
- SLC27A1 (solute carrier family 27 member 1)
- STAC3 (SH3 and cysteine rich domain 3)
- TNS2 (tensin 2)
- TRPC3 (transient receptor potential cation channel subfamily C member 3)
- TRPC6 (transient receptor potential cation channel subfamily C member 6)
- TRPC7 (transient receptor potential cation channel subfamily C member 7)
- UNC13A (unc-13 homolog A)
- UNC13B (unc-13 homolog B)
- UNC13C (unc-13 homolog C)
- VAV2 (vav guanine nucleotide exchange factor 2)
- VAV3 (vav guanine nucleotide exchange factor 3)
